Gene set: RCH-ACV
Species: Homo sapiens
Database: Harmonizome dataset COSMIC Cell Line Gene CNV Profiles
Set type: cell line
Association: gene-cell line associations by copy number variation of gene across cell lines
Measurement: copy number variation by microarray

High copy number (13):
DEFB103A DEFB4B DEFB104B SPAG11B DEFB106A ZNF705B DEFB105A DEFB107A FAM90A7 SPAG11A DEFB107B FAM90A10 DEFB4A

Low copy number (1):
- ADAM6 (ADAM metallopeptidase domain 6 (pseudogene))
